Organism: Mus musculus
Source: miEAA, GO Annotations indirect mature

microRNAs (8):
- mmu-miR-223-3p
- mmu-miR-27b-3p
- mmu-miR-19b-3p
- mmu-miR-1894-3p
- mmu-miR-27a-3p
- mmu-miR-673-5p
- mmu-miR-150-5p
- mmu-miR-301b-3p

microRNA set: regulation of platelet-derived growth factor receptor-alpha signaling pathway (GO:2000583)
